Organism: Homo sapiens
Source: CellMarker 2.0
Tissue: Lacrimal gland
Condition: normal

Marker genes (2):
- CD2 (CD2 molecule): experiment (PMID 33730555)
- PTPRC (protein tyrosine phosphatase receptor type C): experiment (PMID 33730555)

Cell type: Lymphocyte, Lacrimal gland
Cell Ontology: CL:0000542
Papers: Exploring the human lacrimal gland using organoids and single-cell sequencing. Cell stem cell 2021 (PMID 33730555)
